BoneMarrow_Magrangeas03_60genes
Homo sapiens, GeneSigDB

Table 1.Statistically different genes between IgG-MM and IgA-MM

Tissue: Bone Marrow
Study organism: Human
Platform: Custom cDNA Array
Source paper: PMID 12623842, Table11

Genes (48):
ABCA7 ACTB ALAS2 ALG2 ANXA1 AP1B1 APOH BEX3 BPTF BRCA1 CCND1 CFI COL16A1 CSF1R CSF3R CSK CST3 DAP DARS1 DCTN1 FAH FBP1 FGB GATA2 GATA6
GLUD1 HADHB ID2 IGHG3 IL16 IL1B INPP1 ITGA2B JAG2 KLF1 LIPE MMP12 MYB NAA10 PELO PSG2 PSMB7 RAD9A SRF TPBG UBAP2L WEE1 ZNF148
